# dna-directed rna polymerase iii complex

Organism: Homo sapiens
Source: Harmonizome dataset GO Cellular Component Annotations 2015
Set type: cellular component

RNA polymerase III, one of three nuclear DNA-directed RNA polymerases found in all eukaryotes, is a multisubunit complex; typically it produces 5S rRNA, tRNAs and some of the small nuclear RNAs. Two large subunits comprise the most conserved portion including the catalytic site and share similarity with other eukaryotic and bacterial multisubunit RNA polymerases. The remainder of the complex is composed of smaller subunits (generally ten or more), some of which are also found in RNA polymerase I and others of which are also found in RNA polymerases I and II. Although the core is competent to mediate ribonucleic acid synthesis, it requires additional factors to select the appropriate template. (Gene Ontology, GO_0005666)

Genes (17):
- CRCP (CGRP receptor component)
- POLR1C (RNA polymerase I and III subunit C)
- POLR1D (RNA polymerase I and III subunit D)
- POLR2E (RNA polymerase II, I and III subunit E)
- POLR2F (RNA polymerase II, I and III subunit F)
- POLR2H (RNA polymerase II, I and III subunit H)
- POLR2K (RNA polymerase II, I and III subunit K)
- POLR2L (RNA polymerase II, I and III subunit L)
- POLR3A (RNA polymerase III subunit A)
- POLR3B (RNA polymerase III subunit B)
- POLR3C (RNA polymerase III subunit C)
- POLR3D (RNA polymerase III subunit D)
- POLR3F (RNA polymerase III subunit F)
- POLR3G (RNA polymerase III subunit G)
- POLR3GL (RNA polymerase III subunit GL)
- POLR3H (RNA polymerase III subunit H)
- POLR3K (RNA polymerase III subunit K)

Link: http://amigo.geneontology.org/amigo/term/GO:0005666
